Gene list: Secernentea Infections
Species: Homo sapiens
Database: Enrichr library Rare Diseases GeneRIF Gene Lists
Set type: genes associated with a disease
Resource: https://www.ncbi.nlm.nih.gov/gene/about-generif

Genes (52):
- MMP2 (matrix metallopeptidase 2)
- TNFSF18 (TNF superfamily member 18)
- FLT4 (fms related receptor tyrosine kinase 4)
- IL2RA (interleukin 2 receptor subunit alpha)
- YWHAB (tyrosine 3-monooxygenase/tryptophan 5-monooxygenase activation protein beta)
- TLR2 (toll like receptor 2)
- HGF (hepatocyte growth factor)
- SLC11A1 (solute carrier family 11 member 1)
- IL19 (interleukin 19)
- IL27 (interleukin 27)
- WNT1 (Wnt family member 1)
- TNFSF13B (TNF superfamily member 13b)
- LTBP1 (latent transforming growth factor beta binding protein 1)
- TFF2 (trefoil factor 2)
- PDCD1 (programmed cell death 1)
- TNFRSF1B (TNF receptor superfamily member 1B)
- LYVE1 (lymphatic vessel endothelial hyaluronan receptor 1)
- IL24 (interleukin 24)
- CTLA4 (cytotoxic T-lymphocyte associated protein 4)
- FCGR2A (Fc gamma receptor IIa)
- IL17A (interleukin 17A)
- CD4 (CD4 molecule)
- TNFRSF18 (TNF receptor superfamily member 18)
- TGFB1 (transforming growth factor beta 1)
- CEACAM1 (CEA cell adhesion molecule 1)
- IFNG (interferon gamma)
- PLAU (plasminogen activator, urokinase)
- IRF1 (interferon regulatory factor 1)
- PTPRC (protein tyrosine phosphatase receptor type C)
- IL4 (interleukin 4)
- FOXP3 (forkhead box P3)
- HLA-DQA1 (major histocompatibility complex, class II, DQ alpha 1)
- EDN1 (endothelin 1)
- IKZF2 (IKAROS family zinc finger 2)
- CLDN5 (claudin 5)
- VEGFA (vascular endothelial growth factor A)
- IL33 (interleukin 33)
- IRS2 (insulin receptor substrate 2)
- TLR6 (toll like receptor 6)
- HMOX1 (heme oxygenase 1)
- LIG4 (DNA ligase 4)
- TYRO3 (TYRO3 protein tyrosine kinase)
- CHIT1 (chitinase 1)
- DAO (D-amino acid oxidase)
- MBL2 (mannose binding lectin 2)
- TLR4 (toll like receptor 4)
- IL37 (interleukin 37)
- LCK (LCK proto-oncogene, Src family tyrosine kinase)
- FOXC2 (forkhead box C2)
- TCF7 (transcription factor 7)
- IL10 (interleukin 10)
- MMP9 (matrix metallopeptidase 9)
